familial hyperinsulinemic hypoglycemia 5
Rattus norvegicus, Rat Genome Database disease ontology annotations

A hyperinsulinemic hypoglycemia characterized by autosomal dominant inheritance of postprandial hypoglycemia, fasting hyperinsulinemia, and an elevated serum insulin-to-C peptide ratio that has material basis in mutation in the INSR gene on chromosome 19p13.

Identifier: DOID:0070220
Synonyms: HHF5; hyperinsulinemic hypoglycemia due to INSR deficiency; hyperinsulinemic hypoglycemia due to insulin receptor deficiency; hyperinsulinism due to INSR deficiency
Parent terms: is a autosomal dominant disease; is a hyperinsulinemic hypoglycemia
Evidence codes: ISO sequence orthology

Genes annotated directly (1):
- Insr (insulin receptor): ISO from CTD; ISO from OMIM; ISO from ClinVar PMID:2170418
